Organism: Homo sapiens
Source: DisGeNET, all sources
Class: Neoplastic Process

Score 0.1 to 0.3 (15):
- CCND1 (cyclin D1)
- DLST (dihydrolipoamide S-succinyltransferase)
- FH (fumarate hydratase)
- MAX (MYC associated transcriptional regulator X)
- MDH2 (malate dehydrogenase 2)
- RET (ret proto-oncogene)
- SDHA (succinate dehydrogenase complex flavoprotein subunit A)
- SDHB (succinate dehydrogenase complex iron sulfur subunit B)
- SDHC (succinate dehydrogenase complex subunit C)
- SDHD (succinate dehydrogenase complex subunit D)
- VHL (von Hippel-Lindau tumor suppressor)
- SLC25A11 (solute carrier family 25 member 11)
- KIF1B (kinesin family member 1B)
- SDHAF2 (succinate dehydrogenase complex assembly factor 2)
- TMEM127 (transmembrane protein 127)

Disease: Capillary hemangioma of retina
UMLS: C0730303
